Set: CTCF_A549_hg19_3 (part 1 of 2)
Species: Homo sapiens
Database: Harmonizome dataset ENCODE Transcription Factor Binding Site Profiles
Set type: transcription factor binding site profile
Association: gene-transcription factor binding site profile associations by binding of transcription factor near transcription start site of gene in cell line
Measurement: transcription factor DNA-binding by ChIP-seq

Genes (4626):
CDC14B, LOC113230, SH3BGRL3, GALNT10, LRIG2, ANXA5, AHCYL1, ZNF250, SCARNA20, STK38L, GLIPR2, VWCE, MIR1181, PLEKHG4, CRYBB2P1, PIP5K1C, WWC3, LRP10, ZNF436-AS1, TMEM167B, BBS10, MIR191, TMEFF2, QPCT, SF3A3,
OLFML2B, SEPTIN9, ALG10B, RHOV, GH2, BICD2, SNAR-C3, MIR3131, TSEN2, KCNT1, PREP, NEBL, ARID5B, GALNT16, GCLM, CSH2, ADORA2B, MYH7B, DDX47, SLC1A4, MIR202, TERC, TBX1, ORAI1, NFE2L2,
KCTD6, SLC25A48, OSGIN1, NME2, NHSL2, SSTR5, TFPI2, SNAR-A7, SEC24B-AS1, SLC25A22, SNAR-C4, ZNF778, MATN2, B3GALNT2, CETN4P, ZNF684, TMEM266, WDR88, MIR3663, MIR759, TMEM51, ARF6, SP5, CRYZ, ANKAR,
PCDHA3, SCGB1C1, EPHA6, ULK3, STAB2, NUDT19, DRC2, GGT8P, GUSBP3, CCDC171, MIR1238, LDHC, VASP, TOMM7, STK3, P2RX4, MISO1, HSD17B6, CCZ1, TNFAIP3, ARL4A, FLNB, CNTNAP3B, PRSS23, PSMD9,
FOXA3, TMEM114, RAB13, XYLB, ZDHHC13, CLEC18A, PTPRA, ZNRF2, GTF2IRD2, NXN, ZNF436, CIMIP5, CNNM4, NEK7, PYGO2, TSSC4, HINT3, TUBB2A, NDUFV1, ZNF34, ATP8B3, MBTPS2, ANKRD46, PACS1, RPL11,
FGF19, VPS18, PSCA, DTWD2, ADSS1, QDPR, RAB9A, MIR152, GLIPR1L1, ZNF251, C3orf18, BAIAP2L1, IGFBP6, UNC45A, SNORD124, BCL11A, RUVBL2, ZNF274, RNF39, SPTSSB, POLR2A, GTF2H2, RPAP3, DARS2, GALNT4,
TRPC4AP, PPP1CB, MIRLET7I, LETM2, HTR7P1, TCTN3, DDX21, COG1, ZNF212, FIBCD1, C11orf24, COL1A1, ARRB2, MIR122, RPRML, SDHAP3, CACNA1S, HSD3B7, EIF4A3, SPRED1, PLCD3, ACTR1A, ZBTB45, CNTFR, PPM1H,
FXN, SFN, PRUNE1, LOC100652770, ATMIN, ZEB1-AS1, WFDC9, OR3A4P, LIX1, ABHD14A-ACY1, PCGF1, CEP135, TTTY1, SFMBT1, OR4F21, OIP5, DNMT3B, CISD3, RASAL1, MTHFD1L, CDKL1, LINC02875, CFAP410, EIF3F, ARMC5,
MRPL17, CPSF1, PCDHGA3, SEC24B, C2CD3, MEIOC, IQGAP2, IPO13, SAE1, HECTD1, AFMID, KCND1, WWC1, TMEM158, CHCHD10, SLC25A45, RAB3A, LOC100128076, CLEC12B, RSL24D1, COX7A2L, NBL1, MFN2, MALL, LSG1,
BIRC7, EPOP, KDM3B, RRS1, ZFYVE9, CCDC85B, NTAQ1, SLC38A10, JADE2, MAP3K10, SLC5A10, KITLG, LOC554223, POFUT3, ELP6, SUOX, PUM2, CCDC6, EPHX1, AARS2, MIR4513, THEM6, UBQLN4, EOMES, MAPT,
HTR1E, SNORD126, DUSP12, BEND3, EIF2S3, MX2, ZNF616, FAM177B, MIR143, TMEM239, MEST, TEX264, SPIN1, GPR37, LOC286190, BTBD18, FADS2, MYOF, CTDSPL2, INO80D, LOC100507501, SMA4, OR4F3, ZDHHC1, CFAP68,
ESAM, DCTN1, HCG11, KIAA1191, ANGEL1, MBD2, TRPV2, GLCE, LOC100131655, ZNF783, UGT1A5, PAQR4, ANXA2R, CRIP1, ATP5MC2, SNX7, KATNB1, GSTA4, RASD1, LOC100133331, CYREN, ZNF706, RBM17, RHCG, KLHL15,
LAMA3, MIR3158-1, ZNF821, ANKRD50, LOC100505622, GMPPA, PRSS12, MIR92B, GTPBP4, AXIN1, SMARCC2, TP53BP1, PRDM16, PPP2CB, KANK1, CCZ1B, AGAP2, PLXNC1, SYT8, ALKBH2, LRRTM3, NCKAP1, FOXD2, APPL2, LOC100133920,
ABI1, ZNF674, C19orf12, BCAM, SMARCD1, SACK1H, WIPF3, ZNF417, RPS6KA1, RBM4B, MAT2A, RALGAPB, LACTB2, PCDHGB5, NECTIN1, C20orf203, ROBO3, NPBWR1, B3GALT6, GGA1, POMK, INSL6, LRRC3C, ALS2CL, CAB39,
VIRMA, TLE3, KCTD15, TOX4, TAFA5, GOLT1A, MIR3130-1, LPIN1, SPECC1, LPAR1, EFNA4, CD1B, TLCD1, ZC3H7A, SMTN, MIR4712, PTPRE, PCDHB5, CNTNAP4, LIMK2, PSENEN, BRS3, ECE2, HTR1A, ALPL,
TRIM65, PADI6, ETS2, SNAR-D, AREG, MORN5, RMRP, ZBTB34, H4C16, NLE1, MTOR, RUFY2, SPECC1L, FBXL19-AS1, PLAUR, SDHA, MIR484, METTL2B, ATL1, TPR, QSER1, SUSD2, LOC100132111, NTRK3, POLR3A,
RIMS3, POLR2J2, CSHL1, MTFR1, HPD, TMEM145, METTL23, RDH5, AVPR1A, DSN1, PCDH12, PAK6, NTF4, SCAI, ESPL1, ZNF594, AP2A2, PCBD2, RNF7, BMS1P4, ZNF221, GYS1, LURAP1L, INSYN2B, FAM171A1,
PRSS50, GRIK4, MARS1, SYMPK, H2AZ2, MIR101-1, CASP8, DDAH1, TBX10, EEF2K, KCNS2, NSA2, NPHS1, INPP5D, FAM20A, RYR3, PRSS30P, LZIC, MKNK2, HCN2, MIR567, B3GNT7, LOC100506746, AGO1, UBE2Q2P2,
INKA1, AQR, ITM2C, MASTL, STYK1, STXBP4, MIR4686, IL6R, DDOST, SCARA5, DDIT4, TMEM121, ZNF775, CEACAM6, ANKLE1, SENP3, NDUFA6, ELOVL4, SEMA3C, ZMYM2, P3H2, ROMO1, GTPBP10, THAP11, IRF2BPL,
S100A1, XTBD1, LAMB1, ZEB2-AS1, FERMT2, NHSL1-AS1, COL11A1, RARS1, TMOD1, POM121L2, ALKBH8, COQ10A, XPR1, DECR2, KCNH4, MMGT1, ANKRD36, DOP1A, MYOCD, CCDC80, ERP27, SNHG7, CD22, AANAT, NME4,
FLVCR2, MIR3651, FA2H, ALDH1A2, TAF6L, GALNT13, ROBO2, DUSP16, TFAP4, ELMO1, MAPK3, FZD8, SLC9A4, CTNNA1, SLC4A9, RADIL, BLTP2, KIF14, PSG11, PRICKLE1, RPS20, KCNK5, MIR646HG, SNAI1, NDUFA8,
KCTD19, PCDHA4, ABCA2, LOC729970, TTC7A, RIMBP3B, DKK1, VN1R2, TELO2, DEF6, CHDH, BCAT2, PINK1, LINC02249, RAB3IP, CITED4, MIR24-1, MIR4647, MYCNOS, LOC100288181, UBAC1, IGFBP5, MYO1B, CFAP58, URI1,
CCBE1, KCTD11, SATL1, KCNH1, KCNK15, DOCK8, DENND6B, WNT11, NDUFB11, NAA20, TMEM121B, MORF4L1, GRK5, MYL6, KCNJ18, PSG6, PDGFC, SAXO5, WDR89, CENPB, ZC3H10, PIGH, PPP6R2, GGT3P, PLK1,
PCOTH, TNFRSF12A, MTHFS, CLEC18C, GNPDA1, COL20A1, PXDN, CENPV, ASF1A, RP9P, MIR4784, MIR3618, LINC00229, C1QC, INTS8, CREBBP, AMMECR1L, C14orf132, PRKCQ, RHOQ, ATP7A, BZW1, PSG10P, MRPS33, HLCS,
GEMIN4, HAO2, SNHG20, LARP7, CRMA, ABITRAM, MAP2, HYCC1, SLC25A51, B4GALT3, THBS1, PGAP4, FAM32A, ZNF354A, CDC42BPG, ZFAND6, EXOSC6, EXTL3, SCAND1, C3orf80, C4orf36, SLC7A6, LOC730102, PXK, SNORD1C,
ACTB, HS3ST3B1, CNNM2, CAPN1, TUBA1B, GRWD1, DCLK3, KPNA3, HOXC10, TCAF2, PIR, GINM1, HNRNPH3, DMRTA1, MIR4690, MAP3K15, LOC286238, CHRNE, DUSP5, ABHD14B, SPRYD4, MRGPRG, CEP104, LOC440700, MINDY2,
ATN1, CIB1, ELK4, MAGEA8, PGAM1, RPL13AP6, ZNF112, NEMF, SORCS2, YAF2, KCNQ3, NDUFB7, MATN4, DDAH2, MAP1LC3B, VCP, SMAD2, ZYX, SALL4, CLCF1, ARPC3, YTHDF1, SNORD36A, KAT2B, FTX,
ZNF576, TSPAN12, H2AZ1, C1S, ARHGAP24, ENPP1, GAS2L1, RXRA, STMN1, TDRD3, BANP, U2AF1, MGC12916, LPCAT3, MED14, JMJD6, KCNJ11, RPS4X, CPLANE2, ZNF268, POLR3H, DNAJB2, CTCFL, NOG, HECW2,
MTDH, KRT82, SDF2L1, CREM, POLR2J4, KCNG3, TMEM179B, KCNB1, SYNPO2, NRN1L, IFT27, LOC401463, KMO, NME1-NME2, COXFA4L3, DDX23, FGF7, HSD17B1, SNORD15A, PLXDC1, PDK2, INHBE, DEF8, HCG4, KRT36,
COL21A1, PRDM4, RASGEF1A, NOB1, MAPK1IP1L, CLU, LIMCH1, SLX1B-SULT1A4, APOA1, TRIP10, LOC283335, RIOK1, NIPSNAP2, CRLF3, ZBED3, MAPK8IP3, HEXIM1, SHC4, GDPGP1, TRIM46, DMAC2L, TULP2, ATP5F1D, SNORD34, SNORD32A,
RHOT1, C1QBP, LAPTM4A, MIR375, D2HGDH, ANKRD20A8P, BECN1, MIR3591, HMGN2, DHRS13, RPL10, TBC1D2B, SLC2A4, METTL5, USP43, KMT2D, MUCL3, MIR130A, CREB3L1, MIR3190, GORASP2, CCL8, YOD1, MIR181C, RBM46,
TONSL, OLFML2A, UST, LINC01551, KBTBD13, ALDH1B1, FRYL, EPB41L4B, SDHC, PLEKHJ1, PPRC1, ZNF185, TMEM216, KIF22, MAP7, MIR18A, DMAC2, HSP90AB1, CRACR2A, DYRK3, TEX261, ITGA2, LOC100507373, ANO1, POLR2H,
KPTN, CBL, AQP7P3, NOMO1, H2AX, ACP2, IPO9, CDH22, NOC3L, MIR148B, CCDC110, SPEF2, ITGA9, SBK2, CTSL, SPEG, CDC73, DIRAS2, MADCAM1, ANKRD20A3P, BRAT1, IL1RAP, FXR2, LETMD1, NMB,
SLITRK2, NPDC1, DCAF5, LOC440600, CXCL1, SIAH2, TRNP1, MTF2, SETBP1, NIFK, ABTB3, BATF2, PRSS56, EPHA1, CYS1, PIGO, GATA3, CCDC97, M6PR, PHLPP1, STK17A, PINX1, KY, C2CD4A, GCLC,
SNX25, ISG20L2, AFTPH, FXYD3, GUSBP5, MIR3128, BOLA2B, SNORA84, SUDS3, SH3PXD2A, SLC9C1, PTPRCAP, ABCE1, MIR3654, MIR101-2, ACBD4, KCNC1, PEG10, BRD7, JAG1, YTHDF2, MIR29A, EBF2, NXT1, SOX15,
SGSM2, PCDHB6, SLC11A2, MYO1D, PRPF40B, LRP11, AQP7, CNTNAP1, SLC60A2, FAM107A, RNF224, ABHD4, RAB32, MARCHF7, TMOD4, TMEM201, ELL3, HPS6, NAA38, KIF26A, L3HYPDH, WDR90, ESX1, CLCN2, TSR1,
HARBI1, APBA2, HAUS7, HNF1A-AS1, MTMR9, GRN, RPL5, CD55, HMGB3P1, COBLL1, SPHK1, FLRT2, MIR3124, L2HGDH, ATXN7L1, RBM8A, DEFB132, PPFIBP1, BAD, ZNF593, MIR1245A, TBC1D21, GUSBP15, RRAGB, EPDR1,
ZNF438, TRPC3, MEGF10, NABP2, MIR937, APOB, FOXE1, CRKL, FLJ45513, LOC93622, SLC9A1, BAK1, SGCZ, CPED1, PBLD, ZNF511, USB1, CGRRF1, PRICKLE4, EGLN2, RNF126, MIR3940, FBXO46, OTUD4, MTX1,
EFNB1, PHF7, HOXA10, LOC256880, AP5Z1, MAPK9, FES, LHFPL7, GIPC3, RBM15, RPL32, LPGAT1, NFKBIA, FANCF, NR6A1, THRAP3, SPRR1B, EHD1, ULK4P2, UNC13D, NDE1, TRIM5, SEPTIN2, NCEH1, RB1CC1,
ZC3H14, FOXD1, SRRM3, ZMYND10, PRPF4, BPTF, BIVM, DOCK8-AS1, HTR1B, PCDHA8, TMEM41A, DPY19L1, ANKRD13B, SIGLECL1, WIF1, QRICH1, YPEL2, ANKMY1, PRRX1, NKAIN2, HDAC5, ZCCHC9, DNAH7, GALNT18, SLITRK5,
PLEKHG1, BPI, SAMD4B, BCL6B, LINC03040, RSKR, PCDHB17P, ANKRD20A2P, NQO2, RCOR1, LY6K, FHOD3, DUSP3, SLC35B1, NIT1, MS4A8, EPN2, DIPK1A, ADISSP, ORC6, LCTL, LHFPL6, MEAK7, POU2F2, DDX6,
DMTN, RGMA, ELAPOR1, MYORG, CD300LB, VEGFA, KRTAP5-5, VTA1, FGF8, KRABD3, SLC12A5, ABCA15P, LDLRAD4, IPO7, MEX3B, NOL4L, ZNF319, MIR4739, FAM162A, PPIA, SGCE, PNMT, COG3, CCDC178, CGB1,
BICD1, SEMA6B, POLR3B, TSFM, FITM2, TEX19, PLCB3, PARL, HAPLN3, SRSF9, BORCS5, PCDHGB4, SRSF8, CRIM1, RCAN2, FBXO6, GPR156, MIR4540, UTP3, DPAGT1, KCNC3, FASTKD4, C3orf49, TAF1C, SNAR-A4,
ITGB8, SNAR-C2, POLR1G, SPOCK1, BAZ2A, KHDC1, MYO5A, NPFF, HNRNPLL, PEX10, SNAR-A5, SDHAF1, DBNDD1, HHIP, ENTREP2, MTFP1, HDDC3, ALAD, NYAP1, RAB11A, ANXA2P2, ARFGAP2, TIGD2, LYL1, LHB,
CCDC83, SGPP1, FLJ25758, LZTS2, MIR193A, HUNK, HS3ST2, MIR449B, SCN8A, NHLRC1, TBC1D24, ELP1, FIBP, MIR22, HIC1, SMIM13, C20orf141, CCER1, ZNRF1, NOL11, UQCR11, INAVA, NR2F1, CEACAM3, PRKAG1,
RPL38, TEX55, SLC33A2, PCIF1, MIR4757, SMTNL2, GUCY2EP, NPR2, LMOD3, NCALD, GCH1, CLUL1, MIR1184-3, GTF2H2C, ZFP62, GAB2, ULK4P1, PLEC, COL8A2, MIR675, CBX2, POU4F1, SCAF11, COL22A1, KIF20A,
CYRIB, TMEM63A, SLC6A4, HCRT, TWF2, TMEM50A, BASP1, ABHD17C, PCDHB15, P3H1, BRAF, ZDHHC22, RHBDL3, IZUMO4, C12orf42, TRIM47, FBXO43, FANCI, PARM1, CATSPERZ, VKORC1, TBC1D9B, SNX17, SPRYD7, FGFBP2,
MIR601, CFAP251, RCCD1, CDC26, KCNS3, CRBN, CDH24, TMEM184A, CPNE8, PRPH, POGLUT2, ZHX2, NUCB1, SPDL1, MIR153-1, CCDC149, EGR1, LYRM9, RXFP3, ENOX1, TBX21, DGAT2, TREX1, PHKG1, VTRNA1-2,
RRP9, CD209, CYP26C1, GPR108, U2AF1L4, LOH12CR2, ARL2, PSD3, SNORD139, HPCA, HAUS3, LOC100128164, UBE2L6, POTEF, ABCB10, PRICKLE3, MYEOV, RNF146, ECHDC2, CEACAM5, TRAF6, TCEA2, PCDHGC3, KHK, TBX3,
AJAP1, IRAK4, PEX5, IFIH1, RIGI, TYSND1, KYNU, LOC644838, ADAP1, RRP1, C8orf82, NRG2, COMMD7, TMEM161A, CHCT1, PDE9A, LRRC10B, ARMH3, GUSBP2, LRFN2, PRODH, PCDHA13, LINC01550, LCE1F, LRRC1,
DGKH, B3GAT2, PTMS, ATOSB, FAM66E, GPR160, CARMIL2, LRATD1, ABCD1, FRAT1, CHRM1, NEFM, ANGPTL5, PABPC1L, TLL2, HIPK2, MIR100HG, SCN5A, RNF24, PHLDA2, NCBP3, GINS4, HPX, MIR4782, CDC34,
WSCD1, GAREM1, KHNYN, EP400, ZBBX, PRKAB1, PRKCE, GPRC5B, PCDHB14, PCNP, LZTR1, RGS2, FAM241B, PHOSPHO2, WFDC3, HGFAC, REXO1, EVPL, NCKIPSD, CREBZF, SPDYE2B, MIR4740, ARSA, UBALD1, CGNL1,
CHD9, UBFD1, BOLA3-DT, RIN2, GDPD5, NPAS2, GFM1, LSM4, ANKRD10, MAP2K7, AGBL3, SLC12A9, ESRP1, AIPL1, MYCN, TMEM127, EEF2, DYNC2H1, ZMYM3, AP4E1, PRNT, PLEKHG2, PAFAH2, RPL36A-HNRNPH2, CACNG7,
ANAPC2, SLC6A9, SLC36A1, FCHSD2, DHRS4, TRAM2, ATP6V0A1, SEC14L1, PCNA, CCDC144CP, DAPK1, NOMO2, AZGP1P1, MYO1F, NUDT15, MZT2A, GPR55, LOC91450, ZFY, PAN2, IKZF3, LOC613038, CIAO2A, DNMBP, CLSTN2,
GXYLT1, TSPAN6, ANP32B, FAM151B, PPARD, IFFO1, ADSS2, SAMD1, MSL3, ADAMTS8, SPG11, LOC283299, C9orf40, GTSE1-DT, YME1L1, SLFNL1, CLTA, ZNF607, MIR3960, SNRPD1, GALK1, PCDHGB7, TMEM230, FUCA2, MAFG-AS1,
BAIAP2, FADS1, ARHGAP27, F2R, TSC22D2, ANTKMT, PTPN6, SLX1B, SLC35B2, LINC00473, SCN3A, PRKCSH, PPOX, RPP25L, MAGEL2, TOX, PDSS2, CSK, FRA10AC1, CRABP2, LOC100192426, NBPF7P, STX16, CEBPB, TM2D3,
MSI1, DHX34, CHRNA1, LOXL1, TMEM170A, PLCB1, TINF2, CCDC127, ATP5MJ, CLASP2, EPC1, MRPL38, BEND6, SPAG9, CCDC85A, DGAT1, PTPRU, VWA2, MIR26A1, TCHP, STX8, POLR2D, PKN3, C1orf50, TCF7L1,
RSPH6A, SPATA2L, NPTXR, BRF2, C4orf46, ARRDC3, IL1RAPL2, TP53I3, GLI1, IRS1, CNTROB, SYN3, PRSS42P, CRY1, TRIM9, RPP25, ZNF236, ADIRF, SPAG8, FAM171A2, SMPDL3A, ZFAND4, SORCS3, SS18L1, MAF,
STAT3, BCL11B, CBX6, MROH1, NGFR, ISLR2, SERF2, CREG2, YLPM1, FRG1, RABAC1, MIR1226, UBR7, SH3KBP1, ZNF786, PCNX1, LINGO1, CEBPE, KLHL22, WIPF1, KCNE2, ATP5ME, AAA1, DNAAF9, API5,
MRPL23, GRB2, OS9, CD6, GPRIN1, ZEB1, NES, CCDC90B, FLJ42627, NT5C1A, POLR1B, PDGFRL, TLCD4-RWDD3, TMCC2, MIR4738, EXT2, STX2, NCOA2, CXCL5, GLTP, DBIL5P, TBC1D20, PPM1G, CYP1B1, SSNA1,
PRMT1, ARL2BP, PCDHGA2, OCA2, MIPEP, CFAP52, FXYD5, QTRT1, BCO2, PIWIL3, MFF, PARP3, GLP2R, SNORD36C, PCDHB12, GRM8, TBC1D1, RERG, SLC6A6, B4GALT6, INTS1, ATG101, DEPTOR, MIR3148, ALDH5A1,
PAX5, OCIAD2, BNIP3L, KIAA1671, SLC2A13, EXOSC8, LAMB2, RTCB, TXNRD1, ACTL10, THRA, GNAS, ACTR1B, BRWD3, TRIO, NBPF15, LINC02870, H2BC26, CCDC63, PPP5C, CREB3L2, MRPL58, GDE1, SLC34A1, FHOD1,
ACHE, DSC2, HDAC7, GAS1, COX11, ACSS2, WASF1, PSG9, CROCCP3, ROM1, APOL2, COLCA1, ESCO1, KRT8P41, SNAR-A6, SMNDC1, RPIA, ZFTRAF1, GALNT12, ATXN1, TRADD, HAPLN2, EID2B, CEP70, FAM226A,
FRS3, DIAPH1, SEC61A2, IRGM, DLAT, SLC35E2A, BATF3, MUS81, H6PD, SYCE3, CT45A2, NEDD4L, HOXA5, CCDC71L, EIF2B4, CXCL2, CCN3, RWDD3, MIEN1, POLA1, MIR19A, MICAL2, KATNBL1, IRF9, GUSBP1,
MYCL, TIPRL, PCDHB13, SNW1, H1-10-AS1, TMTC2, DCC, TMEM141, MIR3925, TPTE2P1, NDUFAF6, PCCB, TNR, SRCIN1, PNPLA7, CHST2, GPAT4, CORO2B, SIK2, ALCAM, LOC729609, HNRNPDL, ACSL3, CHPF, SGPL1,
CDC7, PALM3, FBXO7, MID1IP1, MORF4L2, FRMD6-AS1, SPSB2, TSHR, TGFB3, FRMD3, CPS1-IT1, TPGS1, BNIP1, ISCU, ANKRD63, RPGR, CDIPT, CACNB3, CATIP, AGBL1, RPS3A, NSG2, TNFRSF10C, SLX1A-SULT1A3, LCN10,
IGBP1, ANKRD20A11P, LAMC1, LOC100505549, HMGCR, ZNF638, SEMA4C, LRRC34, STBD1, CSRNP1, RGL2, DRD1, TAS2R38, RTN4RL1, ACY1, DUSP13B, SYTL2, ELAVL4, MIR589, CLTB, UBE2E3, SPATA20, POP7, HAS3, LINC00207,
SNORA24, HSPA2, ADCY1, STPG1, COL14A1, ZSCAN20, BTG1, MIR4500HG, CLPB, FHIP2A, DLX2, GBA1LP, MIR769, ERMP1, RIPK4, OSBPL3, CCL27, GHRLOS, STOX1, PLK3, MDP1, CPNE7, ZNF416, SYCP2, EPB41L4A-AS1,
GFI1B, POC1B-GALNT4, TMEM80, LOC100132352, PPARG, DNAAF2, OR2A4, SMAGP, NBPF9, HNRNPF, ANO5, F13B, RPL23AP82, CDHR2, FXYD7, HCN3, GNAT1, ALDH7A1, RILPL1, HEXIM2, MIR449A, SSBP4, GDF1, MIR3917, TNFRSF25,
ATG2A, CDCA4, PIK3IP1, RETREG2, H3-3B, C1RL-AS1, RGS9, TEDC1, FDX1, ATG13, UNKL, UPK2, UQCRQ, ARHGEF16, PCDHB7, SLC22A23, CSDE1, PPL, MBOAT7, EHD2, SCARNA2, NAPA, ST13P4, SLC23A3, SLC48A1,
TPD52L2, SLC25A5, SNUPN, MYL12A, ADAMTS17, KLHL18, PHTF2, NCMAP, ZNF503-AS2, MYO15B, CCN2, LOC730668, CORO2A, KIF27, MC3R, PHAX, MIR3155A, LRCH1, LSMEM1, ITLN2, POLM, FTSJ1, FAM225B, DENR, JADE1,
PES1, ANTXR1, SLC4A8, DNAAF3, MIR4253, EPHB6, MIR3678, COX14, ASAP2, RBBP6, CYTH3, PRKAB2, CFAP157, AOC2, ACSF2, MIR449C, ZNF180, LRP1, BTC, SOCS2, TESC, CLDN1, CORO1C, EPPIN-WFDC6, NR0B1,
MYO7A, TARS3, IER2, KIRREL3-AS3, PANK2, NOL7, PDXK, SP8, FAM226B, SPTLC2, LGR6, EOGT, ALG5, PILRA, PTPRS, PTPRF, DTL, SPATA31E1, TNFRSF13C, ARAF, SUGCT, MED11, P4HA1, BPGM, VTRNA1-3,
PSMC3IP, SEMA6A, LOC253044, CYP51A1, WWOX, PAX9, ZNF692, AGAP1, REPS1, ABHD15, HAX1, ARHGAP26, MCIDAS, MRGPRX4, CUL5, CD24, LBX2, DDX11L10, CEACAM1, METTL17, ERBIN, CDC40, HM13, MAST1, IRX5,
HIPK3, UTP23, LDAF1, WDR97, LYPLAL1, CASKIN1, BMF, PCDHA7, NRTN, STK32B, MELTF-AS1, MND1, DOC2GP, ARHGDIA, ADAMTS16, GNA14, MC1R, TOMM20L, ATG16L2, BLID, PEAR1, LOC284632, GDPD1, ZEB2, PFDN2,
SHBG, KPNA6, LCN15, TOMM6, FAM106A, VSTM2B, SLC16A6, LGI4, PIK3AP1, CNPPD1, FCGR1BP, CAGE1, BICDL2, FAABTP, SNORD50A, MGRN1, FAM106C, AK3, NHERF1, CAAP1, MMP11, NBR1, ZNF767P, MYO5B, DCAF17,
MOB3A, RBM10, SORL1, EIF3G, KRTCAP2, IFT22, UBAC2-AS1, ATOSA, YDJC, UCHL3, SCUBE2, SLC27A4, IL19, STK4, LINC00518, MICALL1, IFIT1, IL17RB, CARM1, A2ML1, ASCL2, PCDHB10, MYLK4, NEO1, LOC284950,
KL, RAN, CES3, PHLDB3, HOXA10-HOXA9, GON7, TRIL, PPP1R14A, CCDC144NL, HNRNPUL1, STAT6, AP1S3, VPS26A, CIB2, SSBP1, PRICKLE2, CELF1, RPL27, PSMB4, GPAT2, RASGEF1C, EIF5B, YTHDC2, APOBEC3B, FCHO2,
LLGL2, NME1, XKR9, ZFP36L2, AKAP1, TMEM272, TANGO6, LOC645513, DUSP7, MIR3185, PDS5B, MIR770, DDTL, SOHLH1, UCKL1, KLHDC8B, MYO1H, STX10, ADNP, CNN3, NOL3, H3P6, SMIM3, KLHDC9, RPP14,
ADAM17, SOX21, SEL1L3, LOC643542, SNAPC5, CILP, LOC653486, LINC00574, CHSY1, LSM11, TMEM44, CYB561D1, SPATA24, RESF1, MAFA, CDRT15P3, EPAS1, CDC37L1, ARHGAP42, NUSAP1, OC90, PIK3R2, HMOX2, GGACT, COMMD2,
MZT2B, IDE, SMOC1, ATAD2B, EXD1, LUC7L2, ANKRD2, BTBD17, BARX2, SPTLC3, KCNK13, PSG3, RALB, MVP, EPHB3, NR2C1, DNM1P41, MPZL1, FAM222A, LOC284837, XKR8, RINT1, TSPAN5, PEX26, SLC17A5,
STAG1, RPL28, FFAR1, CT45A5, SNAR-G2, SCARNA11, PTH2R, TUBGCP2, GRK4, MESP1, PSTK, NPR3, CAMK1D, CCDC142, CFAP184, KCND2, MS4A6E, LINC00475, ADAMTSL5, WFDC10A, ZNF554, GABPB2, KIF21A, USP2, SRP9,
TAF7, RPL32P3, QPCTL, ARHGAP29, METAP1, RNU4ATAC, USP53, NPY4R, PAIP1, DENND4B, DCTPP1, MED13, NEK8, ELFN2, IGSF9, ZFP64, EME2, RAB8B, SCARB1, EHD3, ANKFY1, AGAP3, ANKRD18A, MIR4761, SLC39A1,
MTERF1, GJC3, DEPDC1B, WARS1, SH3GLB2, PRKY, MLF2, TMPO, MYLIP, INPP5E, SNORD83A, MORN3, FOXL2NB, CERK, DNPEP, LIG3, POLR2J3, DNER, UBE2A, NFIB, NPR1, MIR4709, SLC30A1, DAZAP1, SNTA1,
KDELR1, MIR33B, TASOR2, EPHB4, GDAP1L1, SECISBP2, MAP2K1, HMGXB3, DGKA, FERMT3, EVPLL, NOP10, CRYBG1, TRAPPC5, USP48, LRRC46, EVA1C, ABCC5, CITED2, NCOA4, LOC100505666, ART4, FKBP10, SAA3P, DTX4,
STEAP1B, ESS2, NFKB2, NIPAL3, ODAD3, KIF26B, SNX19, ELF5, PAGR1, DDX20, FLNA, KLHDC10, LMBRD1, H2BC21, SSH2, RND2, SH2D4A, MIR4488, CD164, PABPC1, HIF1AN, CCN1, LOC100190940, UBE2Q2P1, LOC284009,
CDC20, C1orf220, NOXA1, LINC00482, PXYLP1, ANAPC10, GIMAP5, CEP85, GNPTAB, SLC52A3, SLC39A8, NPPA-AS1, ARID2, PCDHGA1, PLOD2, ECEL1P2, RALGPS2, SNAR-B1, XXYLT1, MRPL4, HMG20A, PMPCB, MSRB1, RALGAPA1, CHGB,
VIT, FRS2, PSG8, CYP2A13, ARPC5L, SLC37A4, DSEL, DHX35, HEBP2, TLN1, RUFY4, LOC153684, CHST13, KLF16, NDUFB9, KCNN4, RPL41, ZNF383, ASGR1, PYROXD1, NPC1, RNF216P1, MARF1, HDLBP, TRAPPC2L,
SMIM29, CHN1, COPS8, ADAM12, LIMD1, ARHGEF39, RPL26L1, OPTN, SEPTIN7, TRIB2, NEU1, ASAH2B, MIR20A, SCGB2A1, WNT2B, SCARNA16, CATSPERG, H2AC20, SNX15, LASP1, RGCC, NR4A2, USO1, VPS25, RAPGEF3,
MYO18A, BYSL, HSD17B10, MMAA, BMP1, ZAR1L, PARP6, MRAS, OTOP2, SNAR-E, ATXN7L3B, ZNF580, GARIN1A, PPIB, RSAD1, ARHGEF17, ERLIN2, FAM50B, TNNT3, DUSP10, COL23A1, STARD10, GAREM2, IMP3, FARP1,
TNFRSF10A-DT, ZSCAN12, SNRPD2, DKK2, TTC19, ADCY5, VPS13C, RNF43, HBEGF, ROR2, FTCDNL1, ZDHHC18, NXPH3, MEAF6, ITGA4, LOC439994, THBD, U2AF2, SMYD5, HDAC10, DCTD, GDPD3, FTSJ3, RGS3, RMDN1,
TADA2B, TTC13, SGMS1, NEK5, EMP2, INPP4B, NAP1L1, FIGLA, EPOR, CEP95, NR1H3, C16orf95, ARHGAP19-SLIT1, CTAG1B, HOXB5, RAB27A, LINC02908, KIF18B, SPO11, FAM217B, CDKL4, CNIH1, FDXACB1, TRAPPC1, CD38,
LRRK1, SLCO3A1, ARMCX6, MMP10, STEAP1, YJU2, SNORD111B, APBB2, TRAF3IP2, LHX4, PPP3R1, ARHGAP22, DAGLA, SEMA5B, PDE4A, WDR25, TAFA3, RPL18A, ANO9, LINC01465, PXDNL, H4C2, SCGB2A2, VNN1, MIR4677
